# hsa-miR-323-5p

Organism: Homo sapiens
Source: Harmonizome dataset TargetScan Predicted Conserved microRNA Targets
Set type: microRNA
Association: target gene-microRNA associations predicted using conserved miRNA seed sequences
Measurement: association by computational motif search

Genes (142):
SPOP TLE4 C1orf21 PKD2 UBE2K MYH10 STIM1 GALNT10 TOMM6 MED26 DDB1 SYNPO2L TMEM40 CIT KLF6 SPRY4 SRSF5 MIER3 AGO1 NOS2 SLC6A1 SEC24A MXD4 TULP4 ELFN2
HNRNPA2B1 GNAL SLAMF1 CBFA2T2 EEPD1 CLIP3 GPM6B IGLON5 MYLK2 RBBP4 TMED10 PLPP6 MAP3K3 CALML4 TP53I11 CLASP2 GPR173 COL5A2 UBTF PAQR3 ARB2A CLCN5 PSEN1 PSD2 SSPN
PLXNB2 MECR SLC4A5 TRPS1 RHBDF1 UVRAG MTDH INSM2 NEK8 PDPK1 NNAT DCTN4 DNAJB3P HPN LYRM4 CADM4 KLF12 GOT1 RDX ZXDC LRRTM4 GABARAP ZYX CEBPA MED19
CTNS PCBP2 KPNA3 SMIM21 DDX39B ST13 HPCAL4 RBFOX2 SLC25A1 MYBL1 FBXW2 CHD1 GRIK2 TAPT1 LTBP2 XKR6 GNAI3 USP14 TBC1D8B MMP16 OLFM3 LOXL3 DIP2C NFASC SENP1
SP3 MTUS2 NRK BTG1 VPS39 PSMF1 ELK1 SPEG IPPK MDGA2 ADCYAP1R1 BBC3 KPNA6 CAPN6 PPP2R5D ANKRD52 GANAB JOSD1 ZFP91 ALAD ZNF609 MRPL42 SDK2 REEP3 KLHL24
GDE1 MARK2 ULK3 FOXP4 QSER1 ZMIZ1 ARL3 DCUN1D4 ARRB1 KLHDC10 ZNF740 ILDR2 SRRM4 KSR2 ARID2 FRMPD4 NPTX1

Link: http://www.targetscan.org/cgi-bin/targetscan/vert_70/targetscan.cgi?mirg=hsa-miR-323-5p
